Organism: Drosophila melanogaster
Source: Gene Ontology annotations
Aspect: biological process
Evidence codes: IGI genetic interaction; IMP mutant phenotype

Genes annotated directly (22):
- Tace (tace): acts upstream of, IGI with egr PMID:25411211
- bsk (basket): acts upstream of, IGI with egr PMID:12065414; IGI with egr PMID:12176339; IGI with egr PMID:16079232; IGI with Tak1 PMID:17765686; 4 more
- grnd (grindelwald): acts upstream of, IGI with egr PMID:25874673; IMP PMID:33824334
- Csk (C-terminal Src kinase): involved in, IMP PMID:16399076
- wgn (wengen): acts upstream of, IGI with egr PMID:12084706
- CYLD (Cylindromatosis): acts upstream of, IGI with egr PMID:17765686
- Mkk4 (MAP kinase kinase 4): acts upstream of, IGI with egr PMID:19888449
- Fmr1 (Fragile X messenger ribonucleoprotein 1): involved in, IMP PMID:21596027
- msn (misshapen): acts upstream of, IGI with egr PMID:12065414; IGI with egr PMID:12176339
- wg (wingless): acts upstream of, IMP PMID:25855961
- Traf6 (TNF-receptor-associated factor 6): acts upstream of, IGI with egr PMID:12176339; IGI with egr PMID:17765686; IMP PMID:24162658; IGI with egr PMID:25874673
- Buffy (buffy): involved in, IGI with grim PMID:20558283; IMP PMID:20558283
- ben (bendless): acts upstream of, IGI with egr PMID:24162658
- Srrm1 (Serine-arginine repetitive matrix 1): involved in, IMP PMID:24907259
- lic (licorne): acts upstream of, IGI with egr PMID:30847993
- egr (eiger): acts upstream of, IMP PMID:12065414; IMP PMID:12084706; IMP PMID:12176339; IMP PMID:16079232; 12 more
- hep (hemipterous): acts upstream of, IGI with egr PMID:12065414; IMP PMID:16079232; IGI with Tak1 PMID:17765686; IGI with egr PMID:19888449; 5 more
- Tak1 (TGF-beta activated kinase 1): acts upstream of, IGI with egr PMID:12065414; IGI with egr PMID:16079232; IMP PMID:17765686; IGI with egr PMID:19223855; 5 more
- Mdh2 (Malate dehydrogenase 2): involved in, IMP PMID:20063412
- MED24 (Mediator complex subunit 24): involved in, IMP PMID:20063412
- Tab2 (TAK1-associated binding protein 2): acts upstream of, IGI with egr PMID:16079232
- Uev1A (Ubiquitin-conjugating enzyme variant 1A): acts upstream of, IGI with egr PMID:23726905

Further genes annotated to more specific terms (67):
Abd-B, aos, Atg1, Atg13, azot, BNIP3, Cbl, CG32202, CG9231, Clbn, CycE, Damm, Dark, Dcp-1, Debcl, Decay, Den1, Der-1, Dfd, Dp, Dredd, Drice, Dronc, E2f1, ec,
EcR, Erasp, ex, ft, fwe, grim, hid, hpo, hppy, HtrA2, IKKepsilon, kibra, klu, Lkb1, lncRNA:Hsromega, lz, Mabi, Mer, mir-277, morgue, N, nopo, p53, PDCD-5, Pi3K59F,
pnut, Pten, rdx, Recs1, rpr, RpS3, sav, SCCRO3, Septin1, sigmar, spoon, Strica, synr, TER94, Traf4, Tspo, wts

GO term: positive regulation of programmed cell death
Any process that activates or increases the frequency, rate or extent of programmed cell death, cell death resulting from activation of endogenous cellular processes.
Identifier: GO:0043068
Synonyms: up regulation of programmed cell death; up-regulation of programmed cell death; upregulation of programmed cell death
Parent terms: is a regulation of programmed cell death; is a positive regulation of cellular process
Regulates: positively regulates programmed cell death
Child terms with annotated genes: positive regulation of apoptotic process (64); positive regulation of retinal cell programmed cell death (5); positive regulation of programmed necrotic cell death (2)
